regulation of protein localization to cell periphery (GO:1904375)
Caenorhabditis elegans, WormEnrichr library GO Biological Process AutoRIF

Set type: genes linked to the term through PubMed papers that mention both

Genes (17):
- anc-1 (Calponin-homology (CH) domain-containing protein;KASH domain-containing protein;Nuclear anchorage protein 1)
- B0280.11 (Putative tyrosine-protein phosphatase B0280.11)
- cpl-1 (Cathepsin L-like)
- daf-16 (Forkhead box protein O)
- emr-1 (Emerin homolog 1)
- goa-1 (Guanine nucleotide-binding protein G(o) subunit alpha)
- gpr-1 (G-protein regulator 1)
- lem-2 (LEM protein 2)
- lin-5 (Spindle apparatus protein lin-5)
- lmn-1 (Lamin-1)
- nhr-23 (Nuclear hormone receptor family member nhr-23)
- nhr-60 (Nuclear hormone receptor family member nhr-60)
- sir-2.1 (NAD-dependent protein deacetylase sir-2.1)
- tcc-1 (Ribosome-binding protein 1)
- unc-116 (Kinesin heavy chain)
- unc-83 (KASH domain-containing protein;Nuclear migration protein unc-83)
- unc-84 (Nuclear migration and anchoring protein unc-84)
